abnormal retinal rod cell morphology
Mus musculus (genes given as human orthologs), Harmonizome dataset MPO Gene-Phenotype Associations

any structural anomaly of one of the photoreceptor cell types of the vertebrate retina, in which the photopigment is in stacks of membranous disks separate from the outer cell membrane; rods are more sensitive to light than cones, but rod mediated vision has less spatial and temporal resolution than cone vision (Mammalian Phenotype Ontology, MP_0001005)

Link: http://www.informatics.jax.org/searches/Phat.cgi?id=MP:0001005
Set type: phenotype
Association: gene-phenotype associations from phenotyping studies of knockout mice
Measurement: association by various assays depending on phenotype

Genes (44):
AGTPBP1, AIPL1, ATOH7, ATXN7, BSN, C1QTNF5, CABP4, CCDC66, CEP290, CLN8, CNGB1, EGFLAM, ELOVL4, ERC2, FOS, GJA10, GNAT1, GNB3, GNGT1, GRK1, LAMB2, LPCAT1, LRAT, MERTK, MITF,
MYO7A, NRL, NTRK2, PANK2, PDE6B, PEX1, PROM1, PRPH2, RD3, RDH12, RHO, ROM1, RP1, RP1L1, RPE65, RPGR, SAG, SEMA4A, TLR4
